Mutism
Homo sapiens, Harmonizome dataset CTD Gene-Disease Associations

A speech disorder that involves a complete inability to speak. (Human Disease Ontology, DOID_4189)

Link: http://ctdbase.org/detail.go?type=disease&acc=MESH:D009155
Set type: disease
Association: gene-disease associations by manual literature curation
Measurement: association by literature curation

Genes (7):
PRL, ABCB1, MAPK3, MAPK1, IL6, NR3C1, AVP
